Organism: Homo sapiens
Source: MSigDB 2026.2.Hs, WikiPathways

Members (18):
- LINC01087 (long independently transcribed non-coding RNA 1087)
- GPR148 (G protein-coupled receptor 148)
- AMER3 (APC membrane recruitment protein 3)
- FAM168B (family with sequence similarity 168 member B)
- ARHGEF4 (Rho guanine nucleotide exchange factor 4)
- CCDC74A (coiled-coil domain containing 74A)
- CDC27 (cell division cycle 27)
- STAT3 (signal transducer and activator of transcription 3)
- MZT2A (mitotic spindle organizing protein 2A)
- STMN2 (stathmin 2)
- RHOA (ras homolog family member A)
- MIR4784 (microRNA 4784)
- CCDC42 (coiled-coil domain containing 42)
- TUBA3D (tubulin alpha 3d)
- POTEE (POTE ankyrin domain family member E)
- APC (APC regulator of Wnt signaling pathway)
- RAC1 (Rac family small GTPase 1)
- PLEKHB2 (pleckstrin homology domain containing B2)

Gene set: WP_2Q21_1_COPY_NUMBER_VARIATION_SYNDROME
2q21 1 copy number variation syndrome
Exact source: WP5223
